Organism: Homo sapiens
Source: miEAA, miRWalk GO mature

microRNAs (8):
hsa-miR-29b-3p, hsa-miR-106a-5p, hsa-miR-9-5p, hsa-miR-1-3p, hsa-miR-124-3p, hsa-miR-29a-3p, hsa-miR-375-3p, hsa-miR-335-5p

microRNA set: GO0030020 extracellular matrix structural constituent conferring tensile strength
